# response to fluoride

Organism: Mus musculus
Source: Gene Ontology annotations
Aspect: biological process
Evidence codes: IEA electronic annotation; ISO sequence orthology

Any process that results in a change in state or activity of a cell or an organism (in terms of movement, secretion, enzyme production, gene expression, etc.) as a result of a fluoride stimulus.

Genes annotated directly (1):
- Pon1 (paraoxonase 1): involved in, ISO

Genes annotated directly: involved in, IEA (4):
- Aspn (asporin)
- Atg5 (autophagy related 5)
- Col1a1 (collagen, type I, alpha 1)
- Foxo1 (forkhead box O1)

Further genes annotated to more specific terms (1):
Plcb1

Identifier: GO:1902617
Parent terms: is a response to chemical
Child terms with annotated genes: cellular response to fluoride (2)
